Organism: Danio rerio
Source: Gene Ontology annotations
Aspect: biological process
Further genes annotated only to more specific terms: 425
Evidence codes: IEA electronic annotation

Genes annotated directly: involved in, IEA (15):
dck, nt5c2b, hexb, gckr, b3gnt3.2, gpia, dnph1, b4galnt1b, gfpt1, si:dkey-183c6.8, ogal, nt5c2a, gpib, b3gnt3.1, b3gnt3.3

GO term: carbohydrate derivative metabolic process
The chemical reactions and pathways involving carbohydrate derivative.
Identifier: GO:1901135
Synonyms: carbohydrate derivative metabolism
Parent terms: is a metabolic process
Child terms with annotated genes: fructose 6-phosphate metabolic process (5); fructose 2,6-bisphosphate metabolic process (5); aminoglycan metabolic process (35); amino sugar metabolic process (22); pentose-phosphate shunt, oxidative branch (4); glycoprotein metabolic process (187); nucleoside metabolic process (22); nucleotide-sugar metabolic process (20); 2'-deoxyribonucleotide metabolic process (15); glycoside metabolic process (2); glyceraldehyde-3-phosphate metabolic process (3); ribose phosphate metabolic process (120); fructose 1,6-bisphosphate metabolic process (4); beta-D-galactose catabolic process via UDP-galactose, Leloir pathway (2); glucose 6-phosphate metabolic process (10); alditol phosphate metabolic process (5); carbohydrate derivative catabolic process (77); carbohydrate derivative biosynthetic process (302); liposaccharide metabolic process (38)
